Organism: Homo sapiens
Source: Enrichr library BioPlex 2017
Set type: proteins that physically interact with the named protein or belong to its complex
Resource: http://bioplex.hms.harvard.edu/

Genes (14):
PMPCA, ABI1, CGB1, NCKAP1, CAMK1, MTA2, ABI2, CYFIP1, NXN, PITRM1, CYFIP2, KDM2A, WASF1, MTA3

Gene list: CGB2
